GO term: zinc ion import into organelle
Species: Xenopus tropicalis
Database: Gene Ontology annotations
Description: The directed import of zinc(2+) from the cytosol, across an organelle membrane, into the organelle.
Identifier: GO:0062111
Parent terms: is a zinc ion transmembrane transport
Child terms with annotated genes: zinc ion import into Golgi lumen (3)
Aspect: biological process
Evidence codes: IEA electronic annotation; ISS sequence or structural similarity

Genes annotated directly (3):
- slc30a2 (solute carrier family 30 member 2): acts upstream of or within, IEA
- slc30a5 (solute carrier family 30 (zinc transporter), member 5): acts upstream of or within, ISS
- slc30a8 (solute carrier family 30 (zinc transporter), member 8): acts upstream of or within, ISS

Further genes annotated to more specific terms (2):
- slc30a7 (solute carrier family 30 (zinc transporter), member 7)
- slc30a6 (solute carrier family 30 (zinc transporter), member 6)
